# anauxetic dysplasia 1

Organism: Homo sapiens
Source: Rat Genome Database disease ontology annotations
Evidence codes: EXP inferred from experiment; IAGP association of genotype and phenotype

An anauxetic dysplasia that has material basis in homozygous or compound heterozygous mutation in the RMRP gene on chromosome 9p13.

Genes annotated directly (2):
- POP1 (POP1 ribonuclease P/MRP subunit): EXP from CTD
- RMRP (RNA component of mitochondrial RNA processing endoribonuclease): EXP from CTD; IAGP from ClinVar; IAGP from OMIM; 6 more

Identifier: DOID:0050640
Synonyms: ANXD; ANXD1; Spondylometaepiphyseal dysplasia, Anauxetic type; Spondylometaepiphyseal dysplasia, Menger type
Parent terms: is a autosomal recessive disease; is a anauxetic dysplasia
